Organism: Homo sapiens
Source: UniBind robust binding sites (part 3 of 4)
Method: ChIP-seq peaks with a well-placed motif match, within 1000 bases of a transcription start site; from most of the collection's experiments

Genes with a site, most supported first, continued:
ATP2A3, ANKFY1, UBE2G1, SPNS3, SPNS2, MYBBP1A, ENSG00000262519, MED11, MINK1, GP1BA, AC004771.4, CAMTA2, AC004771.3, SCIMP, AC087500.2, C1QBP, NLRP1, ALOX12P2, BCL6B, SLC16A13, ENSG00000279812, ACADVL, GABARAP, ENSG00000279641, ELP5,
CTDNEP1, SLC2A4, AC003688.2, ACAP1, TMEM95, AC026954.3, NLGN2, TMEM256, ENSG00000262481, CHRNB1, TNFSF13, AC016876.3, SENP3, EIF4A1, ENSG00000264772, MPDU1, MPDU1-AS1, SHBG, FXR2, SAT2, ENSG00000288748, ENSG00000288929, CHD3, NAA38, RNF227,
CNTROB, TRAPPC1, MIR4521, ENSG00000271002, AURKB, LINC00324, CTC1, SLC25A35, KRABD2, AC135178.4, RPL26, ENSG00000263809, ENSG00000288750, NDEL1, AC002091.1, LOC101928266, STX8, USP43, AC118755.2, MYH8, SCO1, ADPRM, TMEM220, TMEM220-AS1, ENSG00000285220,
ZNF18, ENSG00000289910, MYOCD, ARHGAP44, ARHGAP44-AS1, TRIM16, TTC19, ZSWIM7, TRPV2, SNHG29, ENSG00000277108, ZNF624, AC098850.2, TNFRSF13B, MPRIP, AC104024.4, PLD6, COPS3, PEMT, AC020558.1, ENSG00000273948, ENSG00000274836, SREBF1, DRC3, TOM1L2,
GID4, ATPAF2, ALKBH5, MIEF2, SACK1G, ENSG00000262074, AC007952.4, SNORD3D, ENSG00000263934, B9D1, MAPK7, ENSG00000230607, USP22, DHRS7B, TMEM11, TMEM11-DT, ENSG00000289453, LOC124903956, WSB1, MIR4522, LINC03146, POLDIP2, VMA12, ENSG00000258924, FOXN1,
PIGS, SPAG5, ENSG00000227543, PROCA1, FAM222B, AC024267.3, ENSG00000263709, ABHD15, SSH2, EFCAB5, NSRP1, AC104984.2, hsa-mir-423, MIR423, MIR3184, AC104984.1, GOSR1, ENSG00000290928, AC138207.9, NF1, MIR4733HG, AC079915.1, ENSG00000265118, MIR4724, ENSG00000277511,
RHOT1, LNCMB1, ENSG00000265794, C17orf75, ZNF207, MIR632, PSMD11, ENSG00000266718, LOC105371734, MYO1D, MYO1D-DT, SPACA3, RAD51D, NLE1, AC060766.4, SLFN13, ENSG00000267312, CCL5, CCL3, CCL3L3, PIGW, MYO19, GGNBP2, AATF, TADA2A,
ACACA, AC243571.2, DDX52, HNF1B, NPEPPSP1, GPR179, ARHGAP23, MIR4734, AC006449.6, CISD3, PCGF2, PSMB3, PIP4K2B, RPL23, LASP1, LRRC37A11P, ENSG00000266013, RPL19, MED1, CDK12, PPP1R1B, STARD3, PSMD3, CSF3, ENSG00000265799,
MED24, THRA, WIPF2, CDC6, IGFBP4, KRTAP4-2, JUP, P3H4, FKBP10, CNP, ZNF385C, GHDC, ATP6V0A1, NAGLU, ENSG00000266929, MLX, PSMC3IP, AC067852.5, HMGB3P27, ATP5MGP7, AC100793.2, CNTNAP1, CCR10, RAMP2, RAMP2-AS1,
VPS25, BECN1, PSME3, MIR6781, IFI35, BRCA1, NBR1, ENSG00000267002, ENSG00000267340, TMEM106A, LINC00910, ENSG00000288909, MEOX1, WHSC1L2P, DUSP3, MPP2, FAM215A, G6PC3, TMUB2, ASB16-AS1, ATXN7L3, AC003102.1, SLC25A39, LOC124904009, GRN,
FZD2, CCDC43, ENSG00000279879, GJC1, EFTUD2, DNAAF19, NMT1, DCAKD, ACBD4, HEXIM1, AC142472.1, SPATA32, ENSG00000267278, MAP3K14, ARHGAP27, ENSG00000291175, ENSG00000264070, CR936218.1, KANSL1, KANSL1-AS1, ENSG00000261575, ENSG00000291018, AC068234.3, NPEPPS, KPNB1,
KPNB1-DT, TBKBP1, OSBPL7, LRRC46, MRPL10, SP2, ENSG00000264920, NFE2L1, NFE2L1-DT, HOXB3, HOXB4, HOXB7, ATP5MC1, SNF8, ENSG00000289021, ABI3, GNGT2, KAT7, MRPL27, EME1, LOC101927253, TOB1, TOB1-AS1, NME2, COX11,
STXBP4, HLF, COIL, AC015813.4, TSPOAP1, MIR142HG, TSPOAP1-AS1, SUPT4H1, MTMR4, ENSG00000289147, SEPTIN4, LOC124904154, RNU1-52P, RNVU1-34, PRR11, SKA2, YPEL2, DHX40, VMP1, PTRH2, WFDC21P, AC025048.7, LOC100996660, USP32, CHCT1,
RNU6-623P, BRIP1, TLK2, DCAF7, ENSG00000288894, SMARCD2, TCAM1P, ENSG00000291117, LRRC37A3, AMZ2P1, RN7SL735P, RNA5SP445, RNU6-928P, CACNG1, HELZ, ENSG00000266473, PITPNC1, LOC101928045, KPNA2, ABCA5, ENSG00000228118, ENSG00000228639, LINC01152, SOX9-AS1, AC007639.1,
LOC105371887, VCF1, MTNAP1, CDC42EP4, AC137735.1, ENSG00000288006, LINC02074, GPR142, GPRC5C, CD300A, FDXR, MRPL58, NT5C, ENSG00000279035, SUMO2, MRPS7, GGA3, AC011933.4, GRB2, MIR3678, TMEM94, CASKIN2, TSEN54, RECQL5, SAP30BP,
H3-3B, UNK, MIR4738, UNC13D, WBP2, AC087289.5, TRIM47, MRPL38, ACOX1, TEN1, TEN1-CDK3, PRPSAP1, CYGB, AC015802.5, SNHG16, AC015802.4, LOC105274304, MFSD11, SRSF2, SNHG20, SEC14L1, SCARNA16, MIR6516, SEPTIN9-DT, SEPTIN9,
AC111170.1, TNRC6C, TMC8, TK1, AFMID, TMEM235, ENSG00000267737, ENSG00000267432, ENSG00000289922, RNU6-638P, CANT1, C1QTNF1, CBX2, GAA, NPTX1, MIR657, MIR3065, MIR338, CEP131, TEPSIN, ENSG00000263154, FAAP100, NPLOC4, TSPAN10, PDE6G,
CCDC137, OXLD1, HGS, ARL16, MCRIP1, P4HB, AC145207.2, NPB, MAFG, MILIP, ENSG00000263585, ASPSCR1, AC129510.1, AC132872.2, CYBC1, AC132938.6, NARF, NARF-AS2, FOXK2, AC124283.1, WDR45B, ENSG00000279613, QTGAL, USP14, NDC80,
METTL4, MYL12A, AP005329.3, TGIF1, ENSG00000177337, DLGAP1, ARHGAP28, ENSG00000266441, ANKRD12, NDUFV2-AS1, TWSG1, AP001033.3, RAB31, VAPA, AC006238.1, NAPG, AP005120.1, MIR7153, CHMP1B, PSMG2, SPIRE1, SEH1L, CEP192, ENSG00000266969, MC5R,
FEM1AP2, ROCK1, SNRPD1, RNU6ATAC20P, RBBP8, AC090912.1, MIR4741, CABLES1, AC011731.1, RMC1, LINC02958, CABYR, IMPACT, ENSG00000265888, RNF125, ENSG00000263917, NOL4, AC104985.1, ENSG00000280406, DTNA, ZNF24, ENSG00000267583, GALNT1, ELP2, SLC39A6,
ENSG00000288917, MOCOS, COSMOC, FHOD3, AC015961.2, PIK3C3, SETBP1, ATP5F1A, HAUS1, HDHD2, IER3IP1, ENSG00000267228, MIR4527HG, ENSG00000279250, ENSG00000267764, ENSG00000266905, ENSG00000280335, MBD1, SKA1, MRO, MEX3C, AC016383.2, AC016383.1, ENSG00000280098, MBD2,
LOC105372126, WDR7, TXNL1, RNU6-742P, ALPK2-AS1, ENSG00000224367, SEC11C, TNFRSF11A, ZCCHC2, KDSR, KDSR-DT, VPS4B, SERPINB8, LOC105372165, RTTN, LOC105372180, SOCS6, AC090415.2, TIMM21, FBXO15, LINC01893, ENSG00000266256, ENSG00000266844, ATP9B, AC021594.2,
SLC66A2, AC114341.2, RBFA, TXNL4A, AC090360.1, ADNP2, TPGS1, ENSG00000266933, POLRMT, AC004449.1, FSTL3, MED16, RNU6-9, WDR18, CNN2, ENSG00000279753, POLR2E, GPX4, CIRBP, CIRBP-AS1, NDUFS7, DAZAP1, C19orf25, ADAMTSL5, MBD3,
UQCR11, ENSG00000267059, ATP8B3, REXO1, ABHD17A, ADAT3, SCAMP4, IZUMO4, MOB3A, MIR6789, PEAK3, AC104530.1, AC005258.2, RN7SL121P, SLC39A3, ENSG00000267001, ZNF554, ZNF555, ZNF57, ENSG00000288906, TLE6, GNA15, NCLN, ENSG00000279599, FZR1,
MFSD12, AC005786.2, CACTIN, TJP3, MRPL54, EEF2, PIAS4, SIRT6, ANKRD24, SHD, STAP2, AC104521.1, MPND, CHAF1A, AC011498.3, UBXN6, AC011498.1, LRG1, ENSG00000267385, ENSG00000267408, DPP9, MIR7-3HG, FEM1A, AC005523.1, PLIN3,
MIR4747, RFX2, ENSG00000284490, GTF2F1, ENSG00000214347, MIR6790, SH2D3A, VAV1, ENSG00000290427, ENSG00000269761, ZNF557, MBD3L3, INSR, ARHGEF18, MCOLN1, PNPLA6, CAMSAP3, STXBP2, AC008763.1, TRAPPC5, FCER2, RPL21P129, SNAPC2, TIMM44, AC010336.8,
ELAVL1, ENSG00000289255, AC022146.2, CD320, RAB11B, RAB11B-AS1, MUC16, OR7D4, ZNF266, ENSG00000287275, ZNF426, ZNF426-DT, ZNF561, ZNF561-AS1, AC008759.3, LOC124900430, RPL10P15, ANGPTL6, DNMT1, AC011511.3, ICAM5, ENSG00000167807, FDX2, RAVER1, AC114271.1,
ICAM3, KEAP1, RNU7-140P, KRI1, SLC44A2, ILF3, ILF3-DT, QTRT1, DNM2, MIR638, TMED1, YIPF2, TIMM29, KANK2, ENSG00000267082, DOCK6, AC011472.3, ENSG00000267174, ZNF833P, ZNF700, ENSG00000267179, ZNF763, ZNF433-AS1, ENSG00000286098, ENSG00000257355,
ZNF878, ENSG00000214189, ENSG00000290812, ZNF20, ENSG00000213297, ZNF625, ZNF136, ZNF44, ZNF563, ZNF442, ZNF799, ZNF443, ENSG00000268870, ZNF709, ENSG00000269755, WDR83OS, ENSG00000269590, FBXW9, TNPO2, TRIR, GET3, RNASEH2A, DNASE2, RAD23A, AC092069.1,
DAND5, NFIX, TRMT1, NACC1, STX10, ZSWIM4, ENSG00000267582, BRME1, CC2D1A, DCAF15, PODNL1, MIR1199, ENSG00000141858, PRKACA, LOC124904642, ASF1B, ADGRL1-AS1, ADGRL1, AC011509.3, ENSG00000267147, PKN1, DNAJB1, MIR639, CLEC17A, ADGRE3,
ZNF333, OR7A17, ENSG00000269678, HACL2, ENSG00000268564, AKAP8L, RASAL3, PGLYRP2, CYP4F22, CYP4F12, CLEC4OP, ENSG00000291059, TPM4, AP1M1, AC020911.3, KLF2, ENSG00000290070, C19orf44, CALR3, CHERP, AC008764.6, AC008764.7, AC008764.2, MED26, ENSG00000141979,
TMEM38A, SMIM7, ENSG00000268790, F2RL3, USE1, OCEL1, NR2F6, USHBP1, BABAM1, ENSG00000269307, ABHD8, BST2, BISPR, TMEM221, PGLS, PGLS-DT, NIBAN3, MAP1S, SNORA68, IL12RB1, PIK3R2, ENSG00000268173, IFI30, RAB3A, AC005759.1,
PDE4C, LSM4, SSBP4, UBA52, REX1BD, KLHL26, CRTC1, UPF1, SLC25A42, NR2C2AP, SUGP1, MAU2, TSSK6, NDUFA13, ENSG00000258674, CILP2, ENSG00000259242, PBX4, GMIP, ZNF101, ZNF14, ZNF506, ENSG00000267581, ZNF93, ENSG00000267383,
ZNF737, ZNF66, ZNF431, ZNF738, ZNF493, ZNF100, ZNF724, ENSG00000269107, ENSG00000283201, AC092329.4, LINC00662, LINC02987, UQCRFS1, UQCRFS1-DT, POP4, PLEKHF1, C19orf12, ENSG00000289030, PDCD5, RGS9BP, NUDT19, ENSG00000267475, SLC7A9, ENSG00000289378, ENSG00000277013,
ENSG00000289539, GARRE1, PDCD2L, UBA2, LOC124904695, ZNF181, AC020910.5, ZNF599, ZNF792, FAM187B2P, LSR, ENSG00000288942, LINC01531, ENSG00000283479, ENSG00000288731, ENSG00000289246, FFAR2, ATP4A, LINC01766, ETV2, ENSG00000226510, U2AF1L4, ENSG00000188223, PSENEN, ENSG00000267120,
PROSER3, ENSG00000267786, ALKBH6, ENSG00000248101, LOC101927572, WDR62, THAP8, ENSG00000279504, ZFP82, AC092295.1, ZNF260, ZNF529, ZNF529-AS1, ZNF382, ZNF461, ZNF567, ENSG00000225975, ZNF850, ZNF850-DT, ZNF790-AS1, ZNF790, ZNF345, ENSG00000291239, ZNF585B, ZNF383,
ZNF875, ZNF570, ZNF569, ZNF540, ZNF571, ZFP30, ZNF573, ENSG00000267422, SIPA1L3, WDR87, YIF1B, CATSPERG, TSLIG3C, MAP4K1, EIF3K, ACTN4, AC022144.1, AC011455.1, SARS2, MRPS12, FBXO17, ENSG00000268510, PAF1, MED29, MIR4530,
RPS16, SUPT5H, DLL3, EID2B, EID2, ENSG00000226025, ENSG00000278813, FBL, PSMC4, ZNF546, ZNF780B, ZNF780A, AC005614.1, ENSG00000269749, MAP3K10, AC118344.1, AKT2, PLD3, SERTAD1, AC010271.2, SHKBP1, SNRPA, ACTMAP, MIA, RAB4B,
ENSG00000171570, EGLN2, CYP2B6, CCDC97, LOC105372401, RPS19, CD79A, ARHGEF1, RABAC1, ZNF574, ENSG00000289115, POU2F2, ENSG00000254887, MIR4323, CIC, ENSG00000213904, PHLDB3, ZNF575, XRCC1, PINLYP, L34079.3, IRGQ, ZNF576, SRRM5, SMG9,
KCNN4, ZNF45, ZNF221, ZNF155, ZNF230, ZNF230-DT, ZNF222, ENSG00000267022, ENSG00000267144, ZNF223, ZNF284, ZNF224, ZNF225-AS1, ZNF225, ZNF234, ENSG00000289428, ZNF226, AC138470.2, ZNF227, ENSG00000267173, ZNF285, ZNF180, MIR4531, CEACAM19, ENSG00000288773,
CLPTM1, RNU6-611P, RTN2, VASP, GIPR, ENSG00000279407, SYMPK, FOXA3, IRF2BP1, MYPOP, LOC105372424, HIF3A, PTGIR, PRKD2, SLC1A5, NPAS1, SAE1, LOC124904731, INAFM1, C5AR1, NAPA, LIG1, ZSWIM9, AC011466.1, CARD8,
CARD8-AS1, SYNGR4, TMEM143, GRIN2D, KCNJ14, ENSG00000268465, CYTH2, LOC105372430, SPHK2, AC022154.1, DBP, NTN5, IZUMO1, LOC105372432, NUCB1, NUCB1-AS1, BAX, AC026803.2, FTL, GYS1, RUVBL2, SNRNP70, AC011450.1, PIH1D1, ALDH16A1,
RPL13A, PRRG2, NOSIP, PRMT1, RPS9P4, PTOV1, PTOV1-AS1, PNKP, TBC1D17, AKT1S1, MIR4750, VRK3, ZNF473, SPIB, MYBPC2, JOSD2, AC010325.2, KLKP1, CTU1, NKG7, ENSG00000268889, ZNF175, ENSG00000289967, ZNF350, ZNF841,
ENSG00000268015, ZNF766, ZNF610, LOC137778871, ZNF83, ZNF611, ZNF600, ZNF888, ENSG00000269646, ZNF813, ZNF331, MIR518A2, MYADM, NDUFA3, OSCAR, CNOT3, LENG1, MBOAT7, TSEN34, ENSG00000250507, LENG9, ENSG00000213016, ENSG00000235181, ENSG00000238094, LILRB4,
NCR1, ENSG00000275012, PPP1R12C, AC010327.8, ENSG00000267110, DNAAF3, SYT5, PPP6R1, HSPBP1, TMEM150B, KMT5C, AC020922.4, TMEM190, ISOC2, ZNF579, CCDC106, EPN1, AC008735.2, ZNF787, AC006116.5, ZSCAN5A, ZSCAN5A-AS1, ZNF583, ZNF470, ZNF470-DT,
ZNF264, ZNF805, ZNF460-AS1, ZNF460, ENSG00000268723, ZNF543, ZNF304, AC005261.2, ZNF547, TRAPPC2B, ENSG00000268133, ZNF548, ENSG00000269533, ZNF17, ZNF772, ENSG00000268163, ENSG00000268266, ZNF419, ENSG00000268107, ZNF773, ZNF550, ZNF416, ZNF530, ZNF134, ZNF154,
ZNF671, ZNF776, ZNF552, ZNF587, ZNF814, ZNF417, ENSG00000269476, ZNF256, ZNF606, ZNF606-AS1, ZNF544, ENSG00000283515, ZNF8-ERVK3-1, ZNF8-DT, ZNF8, A1BG-AS1, ZNF584, ENSG00000232098, ZNF132, ENSG00000269473, ZNF324B, ZNF324, SLC27A5, CHMP2A, UBE2M,
ENSG00000267858, MZF1, RPL23AP79, ALKAL2, ENSG00000228643, LINC01874, TMEM18, TMEM18-DT, MYT1L-AS1, LOC105373390, EIPR1, TRAPPC12, ADI1, LOC124907725, RNASEH1, RNASEH1-DT, ENSG00000286905, RPS7, LOC124907726, AC017053.1, GRASLND, LOC100130731, ENSG00000235665, ENSG00000236008, LOC105373411,
MBOAT2, ENSG00000290023, AC093904.1, YWHAQ, GRHL1, LOC105373422, CYS1, HPCAL1, LOC101929691, NOL10, RN7SL832P, LINC01954, SLC66A3, E2F6, GREB1, TRIB2, NBAS, DDX1, CYRIA, RAD51AP2, AC130814.1, LINC01376, LINC00954, TTC32, ENSG00000271991,
LAPTM4A, ENSG00000223734, HS1BP3, LDAH, WDCP, TP53I3, ENSG00000232963, NCOA1, CENPO, PTRHD1, ADCY3, DNAJC27, DNAJC27-AS1, DNMT3A, ASXL2, ENSG00000227133, ENSG00000286707, SELENOI, ADGRF3, SLC35F6, CENPA, MAPRE3, AGBL5, ENSG00000236099, SNX17,
ZNF513, CCDC121, GPN1, SUPT7L, SLC4A1AP, MRPL33, FOSL2, AC104695.4, PPP1CB, LOC100505774, WDR43, LBH, LCLAT1, GALNT14, EHD3, MEMO1, DPY30, ENSG00000288937, SPAST, TTC27, ENSG00000119812, ENSG00000228262, AC073218.1, FEZ2, STRN,
EIF2AK2, NDUFAF7, CEBPZ, PRKD3, PRKD3-DT, LINC03063, ENSG00000290100, CDC42EP3, PIRAT1, RMDN2, COX7A2L, MTA3, LINC01819, AC010883.3, AC010883.1, ENSG00000252804, DYNC2LI1, LRPPRC, ENSG00000288707, RNU6-566P, PPM1B, ENSG00000273106, ENSG00000285542, ENSG00000232696, CRIPT,
PIGF, SOCS5, ENSG00000222005, TTC7A, EPCAM, MSH6, FBXO11, LOC100506235, STON1-GTF2A1L, STON1, LOC105369165, CHAC2, ERLEC1, ENSG00000115239, PSME4, ACYP2, ENSG00000289065, CIMIP6, MTIF2, PPP4R3B-DT, PPP4R3B, CCDC85A, ENSG00000228590, PAPOLG, AHSA2P,
USP34, XPO1, RPL31P30, ENSG00000277498, COMMD1, B3GNT2, DBIL5P2, UGP2, ENSG00000289943, AC012368.1, ENSG00000270354, SERTAD2, ENSG00000288986, LINC01800, LINC02576, ACTR2, ENSG00000273763, ENSG00000237979, AC007389.5, LOC101927661, LINC01829, C1D, LINC01890, ANXA4, SMANTIS,
GMCL1, PCBP1, PCBP1-AS1, LINC01816, C2orf42, TIA1, PCYOX1, TIMCC, AC022201.2, ADD2, TEX261, LOC105374796, ENSG00000258881, OR7E91P, MCEE, MPHOSPH10, ZNF638, SFXN5, SMYD5, CCT7, FBXO41, EGR4, ALMS1, ENSG00000285068, DUSP11,
DGUOK, ENSG00000257800, MOB1A, MTHFD2, RTKN, MOGS, AC005041.5, TTC31, CCDC142, LBX2, LBX2-AS1, PCGF1, LOXL3, DOK1, HK2, POLE4, EVA1A-AS, AC110614.1, ENSG00000233444, AC010105.1, SUCLG1, ENSG00000289076, ENSG00000213400, TMSB10, AC022210.2,
CAPG, RNF181, ENSG00000288858, TMEM150A, USP39, C2orf68, RNU1-38P, RN7SKP83, POLR1A, PTCD3, KDM3A, CHMP3, CD8A, ENSG00000266931, ANAPC1P2, IGKC, SOWAHCP5, MAL, ENSG00000233850, ENSG00000288960, MRPS5, ZNF514, ZNF2, ENSG00000289685, ZNF892,
ENSG00000289370, FAHD2A, LINC03052, ENSG00000291126, ENSG00000291176, ADRA2B, SNRNP200, AC021188.1, NCAPH, LOC105373496, CNNM4, ANKRD39, SEMA4C, ANKRD36B, ACTR1B, LOC124900516, ZAP70, ENSG00000235734, UNC50, COA5, TSGA10, LIPT1, ENSG00000273155, TXNDC9, EIF5B,
AFF3, ENSG00000230140, RPL31, AC016738.1, LINC01870, PRCPP1, MAP4K4, IL1R2, SLC67A2, TMEM182, POU3F3, AC018730.1, ENSG00000235319, TGFBRAP1, AC108058.1, FHL2, ENSG00000235522, UXS1, RPL27AP4, AC108868.2, ENSG00000225328, GCC2, LIMS1, SEPTIN10, SOWAHC,
ACOXL-AS1, RN7SL297P, ZC3H8, ZC3H6, TTL, POLR1B, CHCHD5, CKAP2L, IL36G, IL1RN, PSD4, ENSG00000234174, PAX8-AS1, ENSG00000287165, WASH2P, RABL2A, RPL23AP7, LINC01191, AC110769.1, LOC124906194, INSIG2, ENSG00000226856, STEAP3, DBI, C2orf76,
TMEM37, TMEM177, MTATP6P26, RALB, RNU4ATAC, ENSG00000265451, CLASP1, NIFK-AS1, NIFK, ENSG00000288524, AC012508.2, ERCC3, AC068282.1, LIMS2, GPR17, UGGT1, ENSG00000289982, VMA22, IMP4, PLEKHB2, LINC03124, AJ239322.2, MIR3679, ZRANB3, RN7SKP141,
ENSG00000234645, SPOPL, ENSG00000228043, NXPH2, ENSG00000231758, ZEB2, ZEB2-AS1, ENSG00000275372, RNU7-2P, ORC4, MBD5, LOC105373682, RBM43, STAM2, AC079790.2, ARL6IP6, PRPF40A, RPRM, AC074099.1, GPD2, UPP2, ACVR1, PKP4, CCDC148, TANC1,
WDSUB1, BAZ2B, BAZ2B-AS1, MARCHF7, AC009961.1, CD302, AC009961.4, RBMS1, MIR4785, DPP4, AC008063.2, LOC101929532, AC011303.1, TTC21B, RN7SL813P, SPC25, FASTKD1, PPIG, ENSG00000213160, SSB, METTL5, ENSG00000227176, MYO3B, ERICH2, ENSG00000234350,
GORASP2, TLK1, DYNC1I2, HAT1, DLX2, DLX2-DT, MAP3K20, LOC100129456, OLA1, LINC01305, CIRSR, SCRN3, GPR155, ENSG00000226853, WIPF1, CHRNA1, ATF2, MIR933, AC096649.1, ATP5MC3, LNPK, HOXD11, MTX2, LINC01116, LINC01117,
IFT70B, CHROMR, PRKRA, PJVK, FKBP7, ENSG00000237298, UBE2E3, ENSG00000236153, MIR4437, ENSG00000289389, ITGA4, NCKAP1, RPL21P32, ZC3H15, ASNSD1, ASDURF, ENSG00000286165, OSGEPL1, OSGEPL1-AS1, PMS1, ORMDL1, HIBCH, NEMP2, NEMP2-DT, NAB1,
AC006460.2, AC006460.1, AC005540.1, STAT4, AC104823.1, HECW2-AS1, GTF3C3, ANKRD44, ENSG00000225979, COQ10B, HSPE1, HSPD1, HSPE1-MOB4, MOB4, BOLL, SATB2-AS1, FTCDNL1, TYW5, MAIP1, BZW1, BZW1-AS1, CLK1, NIF3L1, PPIL3, ORC2,
ENSG00000183308, CASP10, STRADB, TRAK2, ALS2, RNU6-440P, FZD7, AC069148.1, SUMO1, WDR12, NBEAL1, INO80D, ENSG00000227946, NDUFS1, EEF1B2, FASTKD2, MDH1B, KLF7, MIR7845, SAILR, LOC105373854, IDH1, IDH1-AS1, KANSL1L, AC006994.2,
AC108066.1, AC093865.1, IKZF2, AC079610.1, ATIC, AC092844.1, MREG, RPL37A, RPL37A-DT, ENSG00000287498, ENSG00000233143, CATIP, CATIP-AS2, BCS1L, ZNF142, RNF25, STK36, TTLL4, CNPPD1, ENSG00000290093, RETREG2, DNAJB2, DNPEP, DNPEP-AS1, CHPF,
TMEM198, STK11IP, ENSG00000288902, EPHA4, AC079834.2, CT75, RNF228, SGPP2, ACSL3, WDFY1, ENSG00000286239, MRPL44, SERPINE2, IRS1, AC010735.2, RHBDD1, SCYGR10, ENSG00000229172, FBXO36, AC012507.3, ENSG00000235013, AC009407.1, AC017104.1, CHRNG, EIF4E2,
TIGD1, MIR5001, EFHD1, GIGYF2, LOC101928881, INPP5D, ATG16L1, USP40, AC114812.2, ACKR3, RNU6-1051P, AC104667.1, LRRFIP1, SCLY, ESPNL, KLHL30, ASB1, AC016999.1, NDUFA10, ANKMY1, DUSP28, GPR35, ENSG00000225521, HDLBP, SEPTIN2,
D2HGDH, AC114730.1, AC114730.2, ENSG00000289556, LINC03100, ENSG00000291147, C20orf96, NRSN2, RBCK1, CSNK2A1, SRXN1, SCRT2, ENSG00000270299, SDCBP2, SDCBP2-AS1, FKBP1A, ENSG00000274322, MIR6869, PDYN-AS1, STK35, ENSG00000226644, ENSG00000286022, AL121899.4, ZNF343, ENSG00000256566,
NOP56, MIR1292, IDH3B, ENSG00000228293, CPXM1, PCED1A, VPS16, MRPS26, OXT, UBOX5, FASTKD5, DDRGK1, RPL21P2, PRNP, AL133396.2, CDS2, AL121757.2, GPCPD1, SHLD1, SNAP25, MKKS, AL050403.2, BTBD3, TASP1, RRBP1,
SNX5, MGME1, KAT14, PET117, RBBP9, SMIM26, ENSG00000284776, DTD1, NAA20, INSM1, LINC00237, NAPB, APMAP, AL035661.2, ENSG00000225069, ABHD12, NANP, ZNF337-AS1, FAM182A, DUX4L37, FRG1BP, BCL2L1, TTLL9, DUSP15, PDRG1,
XKR7, HCK, TM9SF4, AL121583.1, MAPRE1, CDK5RAP1, ENSG00000288878, C20orf144, E2F1, ZNF341, LOC124904890, CHMP4B, ITCH, ENSG00000289720, ENSG00000181741, AL109923.1, MAP1LC3A, MYH7B, GSS, EDEM2, MMP24OS, GDF5, CEP250, MIR1289-1, ENSG00000230155,
CPNE1, RBM12, RBM39, ENSG00000289872, SCAND1, AL035420.1, NORAD, AAR2, NDRG3, DSN1, SRC, BLCAP, AL109614.1, VSTM2L, SNHG11, SNORA71E, RALGAPB, SLC32A1, TOP1, CHD6, L3MBTL1, MYBL2, OSER1, OSER1-DT, HNF4A-AS1,
SERINC3, PKIG, TOMM34, PIGT, WFDC2, UBE2C, ZSWIM1, CTSA, NEURL2, ZNF335, NCOA5, AL133520.1, EYA2-AS1, ENSG00000224565, RNU6-563P, NCOA3, LINC00494, ARFGEF2, CSE1L, CSE1L-DT, STAU1, SNORD12C, ENSG00000274760, ENSG00000277830, SNORD12,
ENSG00000277967, B4GALT5, SPATA2, ENSG00000231265, UBE2V1, LINC01271, BCAS4, ZFP64, ENSG00000231703, ZNF217, AL133335.2, RTF2, ZBP1, PMEPA1, NKILA, APCDD1L, APCDD1L-DT, STX16, STX16-NPEPL1, ENSG00000225806, NELFCD, ENSG00000285091, CTSZ, ATP5F1E, ENSG00000289837,
PRELID3B, ENSG00000228340, MTG2, ENSG00000289537, LAMA5, CABLES2, SLCO4A1, AL357033.1, AL357033.3, ENSG00000277496, DIDO1, GID8, SLC17A9, ENSG00000272259, ENSG00000225978, HAR1B, ENSG00000274915, MIR124-3, NKAIN4, ARFGAP1, PPDPF, FNDC11, HELZ2, ENSG00000273047, ZBTB46,
TPD52L2, ENSG00000268858, ENSG00000290226, MIR6813, OPRL1, RGS19, AL121581.2, ANKRD20A11P, SAMSN1, AJ009632.2, BTG3, C21orf91, CHODL, ENSG00000213885, MRPL39, ATP5PF, GABPA, USP16, AF129075.2, MAP3K7CL, TIAM1, AP000255.1, IFNAR2, IFNAR2-IL10RB, IFNAR1,
ENSG00000289238, IFNGR2, ENSG00000289939, GART, SON, DONSON, ITSN1, CRYZL1, ENSG00000237945, CLIC6, SETD4, ENSG00000236677, ENSG00000214867, CLDN14, TTC3, PIGP, DSCR9, AP001432.1, VPS26C, AP001412.1, DYRK1A, AP001437.1, AP001437.2, ETS2, BRWD1,
ENSG00000255568, LCA5L, SH3BGR, JCADP1, MX2, MX1, AP001610.3, C2CD2, ZBTB21, UMODL1, ABCG1, TFF1, RNU6-1149P, PDE9A, WDR4, PDXK, CSTB, AATBC, AGPAT3, TSPEAR-AS1, UBE2G2, ENSG00000236519, PTTG1IP, ENSG00000289009, SLX9,
LINC01547, SLC19A1, ENSG00000288885, AJ011931.1, COL6A1, AP001476.2, AP001469.3, MCM3AP, YBEY, PRMT2, LINC00528, AC016026.2, PEX26, AC016027.1, ENSG00000288683, ARL2BPP10, TUBA8, USP18, DGCR2, AC004471.1, UFD1-AS1, C22orf39, COMT, TXNRD2, DGCR8,
ZDHHC8, DGCR6L, AC007663.3, MED15, AC007731.3, TMEM191A, LZTR1, AC002470.1, THAP7, THAP7-AS1, MIR649, LRRC74B, ENSG00000206145, ENSG00000290799, SDF2L1, AP000553.3, PPIL2, AP000553.9, ENSG00000289564, MAPK1, MPPE1P2, TOP3B, IGLVI-70, ENSG00000253874, IGLVIV-65,
IGLV8-61, ENSG00000233720, IGLV1-40, IGLV3-12, ENSG00000226420, ENSG00000253234, IGLC2, ZNF70, SMARCB1, DERL3, MIF, ADORA2A, GUCD1, LHFPL7, KIAA1671, CRYBB2P1, GRK3, GRK3-AS1, TPST2, Z99774.1, MIATNB, ENSG00000275942, ENSG00000276991, AL049536.1, CCDC117,
XBP1, Z93930.2, ZNRF3, AP1B1, ENSG00000290778, THOC5, NIPSNAP1, ASCC2, TBC1D10A, SF3A1, CCDC157, MTFP1, PES1, SLC35E4, ENSG00000237977, MORC2-AS1, SMTN, RNF185, MIR3928, LIMK2, DRG1, SFI1, ENSG00000230866, RTCB, FBXO7,
Z82173.1, Z99755.2, AL049747.1, APOL6, Z95114.4, APOL2, AL022313.2, TXN2, FOXRED2, IFT27, NCF4, KCTD17, IL2RB, PDXP-DT, PDXP, ENSG00000100101, NOL12, BAIAP2L2, MAFF, Z98749.1, ENSG00000291015, ENSG00000228620, ENSG00000286144, JOSD1, GTPBP1,
AL021707.3, AL021707.5, AL021707.8, DNAL4, APOBEC3C, ENSG00000284554, LOC107985563, ENSG00000279833, AL031590.1, ATF4, RPS19BP1, RN7SKP210, GRAP2, SACK1F, ADSL, ENSG00000284431, SGSM3, MRTFA-AS1, MRTFA, MCHR1, ST13, XPNPEP3, ENSG00000235513, CHADL, MIR6889,
RANGAP1, TEF, PMM1, DESI1, XRCC6, ENSG00000184068, SHISA8, MIR378I, CENPM, NAGA, Z99716.2, NDUFA6, NDUFA6-DT, SERHL, RRP7BP, CYB5R3, ARFGAP3, PACSIN2, MCAT, TTLL12, EFCAB6, EFCAB6-DT, PHF21B, UPK3A, SIRAL2,
WNT7B, LOC124905134, CDPF1, ENSG00000289858, GTSE1, GTSE1-DT, TRMU, TBC1D22A, TRCR1, LOC105377205, ZBED4, ALG12, CRELD2, TRABD, SELENOO, TRABD-AS1, TUBGCP6, ENSG00000288871, CR559946.1, DENND6B, PPP6R2, ADM2, TYMP, CIMAP1B, SYCE3,
RABL2B, RPL23AP82, TRNT1, SETMAR, ITPR1, ITPR1-DT, EGOT, ARL8B, EDEM1, AC026202.2, AC026202.3, ENSG00000291007, OXTR, AC037193.1, THUMPD3, AC026191.1, OGG1, TADA3, ARPC4, ARPC4-TTLL3, RPUSD3, EMC3, ENSG00000180385, ENSG00000291224, VHL,
ENSG00000272410, ENSG00000289763, GHRL, MIR378B, VGLL4, TAMM41, RPL32, IQSEC1, NUP210, ENSG00000223398, HDAC11, HDAC11-AS1, CCDC174, COL6A4P1, SH3BP5-AS1, ENSG00000249786, HACL1, BTD, RFTN1, LINC00690, AC010139.1, AC091493.1, RNU7-10P, KAT2B, ENSG00000223791,
NEK10, AC099535.2, SLC4A7, ENSG00000272282, EOMES, RPS12P5, STT3B, ENSG00000288926, CMTM6, DYNC1LI1, CNOT10, CLASP2, PDCD6IP, PDCD6IP-DT, ARPP21, RNU6-1301P, LRRFIP2, ENSG00000290046, GOLGA4, ACAA1, MYD88, OXSR1, EXOG, GORASP1, TTC21A,
MIR6822, ENSG00000284669, RPSA, EIF1B, ENTPD3-AS1, TRAK1, SS18L2, CCDC13-AS1, CCDC13, GASK1A, ENSG00000232375, AC006058.3, TCAIM, AC104187.1, C3orf86P, ZNF660, ENSG00000186448, ENSG00000233509, ZNF35, ENSG00000236869, ZNF501, TMEM42, MIR564, EXOSC7, ZDHHC3,
TMEM158, LARS2, LZTFL1, AC099782.2, CCR9, ENSG00000236930, CXCR6, ENSG00000288703, CCR1, CCR3, ENSG00000288724, CRIPTO, NBEAL2, SETD2, ENSG00000227398, KIF9, KLHL18, ENSG00000280173, PTPN23, PTPN23-DT, SMARCC1, ENSG00000231884, RNU7-128P, CDC25A, ZNF589,
NME6, ENSG00000289043, TREX1, SHISA5, UCN2, COL7A1, CELSR3, ENSG00000228350, IP6K2, ARIH2, ARIH2OS, WDR6, NDUFAF3, DALRD3, MIR191, QRICH1, ENSG00000290315, USP19, C3orf62, GPX1, RHOA, TCTA, ENSG00000290318, NICN1, ENSG00000283189,
GMPPB, INKA1, RBM6, MIR5787, GNAI2, LINC03143, IFRD2, RASSF1, RASSF1-AS1, HEMK1, AC096920.1, DCAF1, RAD54L2, TEX264, LOC124906237, IQCF3, PARP3, RRP9, ABHD14A-ACY1, ABHD14A, ABHD14B, ACY1, TLR9, PPM1M, MIRLET7G,
WDR82, ITIH1, SFMBT1, ENSG00000280417, AC097015.1, DCP1A, CACNA1D, LRTM1, WNT5A, AC121764.1, ERC2, CCDC66, TASOR, ARHGEF3, AC097358.2, IL17RD, APPL1, HESX1, ARF4, ENSG00000272146, DENND6A, DENND6A-DT, SLMAP, DNASE1L3, RPP14,
HTD2, FAM3D-AS1, FAM107A, ENSG00000243295, FHIT, RPL10AP6, ENSG00000237456, CEP15, PTPRG-AS1, PSMD6, KBTBD8, AC020655.1, SUCLG2-DT, MITF, AC134508.1, AC104435.2, SHQ1, PDZRN3, ENSG00000291222, DUX4L26, RPL23AP49, ZNF717, RPS12P6, ROBO1, AC107302.2,
CADM2-AS2, CGGBP1, C3orf38, ARL13B, PROS1, NSUN3, DHFR2, ARL6, AC117473.1, GPR15, CPOX, DCBLD2, AC091212.1, ENSG00000184220, NIT2, TFG, SENP7, CEP97, IFT57, RETNLB, LINC00488, AC063923.2, CD96, ZBED2, TAGLN3,
TMPRSS7, ENSG00000283669, SLC35A5, ATG3, SPICE1, ENSG00000285943, SIDT1, TIGIT, ZBTB20-AS5, ZBTB20, AC026341.1, ENSG00000288896, ENSG00000243276, TMEM39A, TIMMDC1, ENSG00000272662, ADPRH, ENSG00000272967, POPDC2, COX17, RABL3, GTF2E1, RNU4-62P, RN7SL172P, GOLGB1

Transcription factor: RELB (RELB proto-oncogene, NF-kB subunit)
